Organism: Homo sapiens
Source: miEAA, miRTarBase mature

microRNAs (32):
- hsa-miR-6846-5p
- hsa-miR-4498
- hsa-miR-4697-5p
- hsa-miR-4476
- hsa-miR-4488
- hsa-miR-221-3p
- hsa-miR-1237-5p
- hsa-miR-3153
- hsa-let-7a-5p
- hsa-miR-6733-5p
- hsa-miR-762
- hsa-miR-4447
- hsa-miR-3916
- hsa-miR-6739-5p
- hsa-miR-3125
- hsa-miR-4472
- hsa-miR-4492
- hsa-miR-4668-5p
- hsa-miR-92a-2-5p
- hsa-miR-552-3p
- hsa-miR-484
- hsa-miR-5001-5p
- hsa-miR-1302
- hsa-miR-6876-5p
- hsa-miR-27a-3p
- hsa-miR-4298
- hsa-miR-6848-5p
- hsa-miR-27b-3p
- hsa-miR-503-5p
- hsa-miR-583
- hsa-miR-6859-5p
- hsa-miR-185-3p

microRNA set: FARSA
